Set: Nephropathy familial with hyperuricemia
Species: Homo sapiens
Database: Enrichr library Rare Diseases AutoRIF ARCHS4 Predictions
Set type: genes associated with a disease
Resource: https://amp.pharm.mssm.edu/geneshot/

Genes (200):
ABCD1 ACSL1 ADGRE2 ADORA2A AGPAT3 AMPD3 ANPEP ANXA11 AP5B1 APOL6 AQP2 AQP9 ARAP1 ARHGAP27 ARHGEF11 ATP1A1 B4GALT5 BCL3 BHMT CASP5 CCR5 CCRL2 CD274 CD4 CD68
CDH16 CEBPB CHMP4B CLCF1 CLCN7 CLCNKA CLCNKB CREG1 CRYL1 CTDSP1 CTSA CTSS CTSZ CUBN CXCL16 CXCL3 CXCL8 CYS1 DHX58 DNM2 EFHD2 EGF EHD1 ELF4 ELL
EMILIN2 FBRS FCGRT FLVCR2 FOSL2 FURIN GAA GAK GBP2 GK GPR132 GPR84 GRAMD1A GRINA GRN HCK HELZ2 HLA-A ICAM1 IER3 IFNGR2 IL10RA IL13RA1 IL1RN IL27
IL6R IRAK2 IRF1 ISY1-RAB43 ITGAX ITM2B KCNJ1 KCNQ1 KHNYN KLF13 KNG1 LAMP1 LCP2 LGALS9 LILRB1 LILRB2 LILRB3 LILRB4 LITAF LRP10 LYN MAN2B1 MAP2K3 MAPK13 MAPKAPK2
MGAT1 MMP19 MOB3C MSC MST1L MVP MYO9B NAT8 NCF2 NFKB1 NFKB2 NFKBIE NFKBIZ NINJ1 NOD2 NUCB1 OGFR OSCAR PACSIN2 PARP10 PARP12 PCK1 PDXK PFKFB3 PIK3AP1
PIK3R5 PILRA PIM3 PKHD1 PLAUR PLEKHM2 PLEKHO2 PRKCD PSAP PTGS2 PTPN1 PTPRJ RAPGEF1 RBM47 RELB RIPK1 RNF19B RPS6KA1 SBNO2 SECTM1 SELENOP SERPINB2 SGPP2 SIGLEC1 SIGLEC9
SIRPA SLAMF7 SLC12A1 SLC15A3 SLC22A12 SLC22A6 SLC22A8 SLC2A6 SLC34A1 SLC43A2 SOCS3 SOD2 SPSB1 SQOR SRC STAT6 STK40 STX11 STXBP2 SUSD6 TAP1 TCIRG1 TEP1 TGOLN2 TICAM1
TLR2 TMBIM1 TMEM127 TMEM72 TNFAIP2 TNFRSF14 TNFRSF1B TNIP1 TOM1 TPCN1 TPP1 TRAF1 TRIM25 TSPAN33 TYMP UGT2B7 UMOD UNC93B1 UPF1 USP12 VASP VNN1 ZC3H12A ZDHHC5 ZNFX1
